TG(16:0/22:5(7Z,10Z,13Z,16Z,19Z)/22:1(13Z))
Homo sapiens, Harmonizome dataset HMDB Metabolites of Enzymes

Link: http://www.hmdb.ca/metabolites/HMDB44596
Set type: metabolite
Association: protein-metabolite associations by manual literature curation
Measurement: association by literature curation

Genes (34):
PNPLA4, DGAT1, APOC3, PLB1, LPL, MOGAT3, LIPF, MOGAT2, PNLIPRP2, MTTP, MGLL, LIPE, MOGAT1, LIPG, CEL, P4HB, APOA1, PNPLA3, LIPC, APOE, SLC27A1, PNLIP, APOA5, CPT1B, APOA4,
APOB, PNLIPRP1, CD36, CPT2, CETP, CPT1A, LIPA, DGAT2, CES1
